Phenotype: short vertebral body
Species: Mus musculus
Database: Mouse Genome Informatics, Mammalian Phenotype annotations of single-gene genotypes
Description: reduced length of the main cylindrical portion of the vertebra ventral to the vertebral canal
Identifier: MP:0004706
Synonyms: decreased vertebral body length; reduced vertebral body length
Parent terms: is a small vertebral body

Genes whose perturbation gives this phenotype (7):
- Cacna2d2 (calcium channel, voltage-dependent, alpha 2/delta subunit 2): Cacna2d2<du>/Cacna2d2<du> PMID:4177347
- Col1a1 (collagen, type I, alpha 1): Col1a1<tm1Jcm>/Col1a1<+> PMID:10608859; Col1a1<tm1.1Jcm>/Col1a1<+> PMID:10608859
- Fgfr3 (fibroblast growth factor receptor 3): Fgfr3<tm1Cxd>/Fgfr3<tm1Cxd> PMID:9887329; Fgfr3<tm3.1Llm>/Fgfr3<+> PMID:37345656
- Foxc2 (forkhead box C2): Foxc2<tm1Miu>/Foxc2<tm1Miu> PMID:9409679
- Hgs (HGF-regulated tyrosine kinase substrate): Hgs<tn>/Hgs<tn> PMID:6024256
- Lasp1 (LIM and SH3 protein 1): Lasp1<Tg(Col1a1-lacZ)1Ngma>/Lasp1<Tg(Col1a1-lacZ)1Ngma> PMID:19378260
- Notch2 (notch 2): Notch2<tm1.1Hhtg>/Notch2<+> PMID:28856714
